Organism: Bos taurus
Source: Gene Ontology annotations
Aspect: biological process
Evidence codes: IEA electronic annotation

Genes annotated directly (1):
- NR1H4 (nuclear receptor subfamily 1 group H member 4): involved in, IEA

GO term: nuclear receptor-mediated bile acid signaling pathway
A nuclear receptor-mediated signaling pathway initiated by a bile acid binding to an intracellular receptor of the nuclear receptor protein family, and ending with regulation of a downstream cellular process, e.g. transcription.
Identifier: GO:0038185
Synonyms: farnesoid X receptor signaling pathway; FXR signaling pathway; intracellular bile acid receptor signaling pathway
Parent terms: is a bile acid signaling pathway; is a nuclear receptor-mediated signaling pathway
